# sympathetic neuron axon guidance

Organism: Bos taurus
Source: Gene Ontology annotations
Aspect: biological process
Evidence codes: IEA electronic annotation

The chemotaxis process that directs the migration of a sympathetic neuron axon growth cone to a specific target site in response to a combination of attractive and repulsive cues.

Genes annotated directly (3):
- EDN1 (endothelin 1): involved in, IEA
- PLXNA4 (plexin A4): involved in, IEA
- EDNRA (endothelin receptor type A): involved in, IEA

Identifier: GO:0097492
Synonyms: sympathetic neuron axon pathfinding
Parent terms: is a axon guidance
